Set: Proteasome component (PCI) domain
Species: Saccharomyces cerevisiae
Database: YeastEnrichr library InterPro Domains 2019
Set type: genes whose proteins contain a domain or belong to a family

Genes (14):
NIP1, RRI2, RPN12, PCI8, RPN3, YJR084W, THP3, SAC3, RPN5, RPN7, RPN9, RPG1, THP1, RPN6
